Disease: Leber congenital amaurosis 3
Species: Homo sapiens
Database: Alliance of Genome Resources disease annotations
Description: A Leber congenital amaurosis that has material basis in mutation in the SPATA7 gene on chromosome 14q31.
Identifier: DOID:0110331
Synonyms: amaurosis congenita of Leber, 3; LCA3; Leber Congenital Amaurosis Type 3; SPATA7-RELATED CONDITION
Parent terms: is a monogenic disease; is a retinitis pigmentosa; is a Leber congenital amaurosis
Evidence codes: IAGP association of genotype and phenotype; IEA electronic annotation

Associated genes (1):
- SPATA7 (spermatogenesis associated 7): implicated via orthology, IEA based on Spata7 (Mmu) | implicated, IAGP
